# CURCUMIN PYRAZOLE

Organism: Homo sapiens
Source: DGIdb

Targets (4):
- MMP9 (matrix metallopeptidase 9): DTC
- PTGS1 (prostaglandin-endoperoxide synthase 1): DTC
- PTGES (prostaglandin E synthase): DTC
- PTGS2 (prostaglandin-endoperoxide synthase 2): DTC
